Disease: embryonal tumor with multilayered rosettes
Species: Rattus norvegicus
Database: Rat Genome Database disease ontology annotations
Description: A central nervous system embryonal tumor that is characterized by the presence of multilayered rosette formation and typically the presence of amplification of the C19MC region on chromosome 19 (19q13.42) or rarely a DICER1 mutation.
Identifier: DOID:0081286
Synonyms: embryonal tumour with multilayered rosettes
Parent terms: is a central nervous system embryonal tumor
Evidence codes: ISO sequence orthology

Genes annotated directly (3):
- Crebbp (CREB binding lysine acetyltransferase): ISO from ClinVar PMID:27993330
- Tp53 (tumor protein p53): ISO from ClinVar PMID:10411893
- Ctnnb1 (catenin beta 1): ISO from ClinVar PMID:10213482
